Organism: Homo sapiens
Source: Probes & Drugs

Targets (5):
- MTOR (mechanistic target of rapamycin kinase): biochemical pActivity 9.0
- PIK3CA (phosphatidylinositol-4,5-bisphosphate 3-kinase catalytic subunit alpha): biochemical pActivity 7.4
- PIK3CD (phosphatidylinositol-4,5-bisphosphate 3-kinase catalytic subunit delta): biochemical pActivity 6.98
- PIK3R1 (phosphoinositide-3-kinase regulatory subunit 1): biochemical pActivity 7.4
- PIK3CG (phosphatidylinositol-4,5-bisphosphate 3-kinase catalytic subunit gamma): biochemical pActivity 7.21

Compound: PD084231
